# ZFHX2 (zinc finger homeobox 2)

Organism: Homo sapiens
Source: ChEA3 tissue library, osteoblast
Content: genes co-expressed with the factor in samples of this tissue

Co-expressed genes (300):
STAT4, CALD1, STK38, STK38L, TRAF5, LIMS2, ENTREP1, PLEKHG2, CCN2, PALLD, BST1, SORT1, PDLIM5, TNFAIP1, ZNF154, ARMCX4, ADAMTS7, ZNF671, MSRB3, SLC7A6, NTN4, RNF141, VCL, PARVA, ALDH5A1,
TUFT1, PPFIBP2, MEF2A, ATP8B1, LMO7, PLCH2, SCN9A, CDC16, DSP, CALHM5, TCAF1, SLC37A3, LUZP1, RP11-535M15.2, MICAL3, PKD2, ANKRD6, GDF6, EOGT, RIMS1, KCTD20, ZNF449, MYO6, CAPRIN2, LLNLR-285B5.1,
SRP68P3, SSH1, GPR107, CPEB2, RHOJ, ZNF561, DACT1, NPTN, AFAP1, SLC35B3, ITGA7, LGMN, C2orf66, ZFP69B, VPS13A, RAB3GAP1, RP11-576C2.1, ENDOD1, KCTD16, ROR1, RNF146, PON2, RNF121, ACTA2, PCDH10,
GOLGA6L5P, ATL1, RP11-219A15.1, ANXA9, AMMECR1L, ANKFN1, ACP2, DPYSL3, PFN1P6, LYSMD4, LIG4, PCDHGB1, KIF3A, SP140L, MOSPD2, PCSK7, RC3H2, DIPK1A, TAX1BP1, RP1-290F12.3, ITGA11, ADCY6, CHST15, ITGAV, DLGAP4,
RNF11, OCRL, CNTNAP3B, ATP6V0A1, HIVEP1, RP11-589M4.4, SCYL2, CEACAM19, ZNF605, UBA5, GLS, LRP6, TM7SF3, ZDHHC17, LMOD1, NRBP2, LMO7DN, DAAM1, RP1-186E20.1, PTPN21, BTN2A3P, MAP4K5, ZNF662, FARP1, C5orf24,
SIPA1L1, SGPL1, DDAH1, RP11-686D22.7, UBE2FP3, CTTNBP2NL, STX12, TOR1B, HERC2P10, OVCH2, CDKN2B, RP11-611L7.2, EHBP1L1, ZC3H7A, NAP1L3, RP11-798G7.4, FERMT2, SELENOW, TIGD7, ATP10D, UACA, ZFC3H1, NDFIP2, NUDT17, ZNF45,
CAP2, TMEM267, ATP11B, EVI5, ADPRH, FEM1B, PIGZ, MCU, ZFP28, PCDHGA2, RALGAPB, FHL1, SS18L1, RNF6, PTPRM, KMT5B, RP11-521C10.1, FSTL1, ZFP3, SEC24B, ACAD11, CLCC1, RP11-995C19.2, SLC44A2, MAP3K7CL,
SEPTIN5, EXD2, ZNF597, RIMKLB, CTC-281F24.5, KIAA1755, ZNF418, RP11-574K11.27, RNF19A, AC068279.3, FAM91A1, NEMF, AP4E1, ATP2C1, PCDHGA4, DAGLA, SIDT2, UTP14C, NOMO1, GFPT1, PRSS12, PREPL, ZNF846, IL18BP, PPP2CB,
CTD-3030D20.1, NEK7, KIF5B, SEPTIN8, LTBP1, RAP1GDS1, WIPF2, PPM1B, PGM3, PAFAH1B1, EDIL3, OCLM, MEI4, MYO1B, GNAQ, ZNF287, GOLGA8B, ZNF419, CMAHP, ITFG1, TBC1D3P5, KIAA1671, ADAM9, TRAF6, PADI1,
ZNF816, TTC13, ZDHHC21, HSFY2, ZNF134, PRKAB2, CSRP2, FZD6, PLS3, SGMS2, AKTIP, PRKACB, GPLD1, ZNF10, NCOA7, RYR3, TMEM47, SHOC2, GON4L, CTD-2623N2.3, TXLNGY, AFF3, EFHD1, RP11-274B21.4, RABGAP1,
C1orf198, PRICKLE1, NFAT5, AC063976.7, ELMO2, SMARCA1, RP11-561B11.2, ATP6AP2, ZNF415, BMP1, RP11-49C9.2, SEPTIN11, RP11-419C5.2, SLC36A1, RP11-15G8.1, IFFO2, COLGALT2, FHIP2A, POPDC2, AFF4, PXDN, ALDH1L2, TET3, ATP13A2, TMEM117,
USP9Y, GPC4, CH17-258A22.4, CSRNP2, PPIEL, CALML6, ZNF582, OR10A6, PAFAH2, ARSB, C11orf24, BTRC, CMTM2, RP11-19N8.2, CCN1, ENAH, ACTN1, VCAN, BBS7, RAB18, DORIP1, DMRTC2, SLMAP, RP11-87N3.6, ABLIM1
